cataract 18
Homo sapiens, GenCC gene-disease validity submissions

Identifier: MONDO:0012395

Genes (1):
- FYCO1 (FYVE and coiled-coil domain autophagy adaptor 1): strong (autosomal recessive, Labcorp Genetics (formerly Invitae)) PMID:21636066 PMID:22935719; definitive (autosomal recessive, G2P) PMID:11519376 PMID:21636066; strong (autosomal recessive, PanelApp Australia) PMID:32355443
